Gene set: LINC01063
Species: Homo sapiens
Database: Enrichr library lncHUB lncRNA Co-Expression
Set type: genes whose expression correlates most with the named gene across public RNA-seq samples
Resource: https://amp.pharm.mssm.edu/lnchub/

Genes (100):
- ANAPC11 (anaphase promoting complex subunit 11)
- ATP5MF (ATP synthase membrane subunit f)
- ATP5MJ (ATP synthase membrane subunit j)
- BANF1 (barrier to autointegration nuclear assembly factor 1)
- BCL7C (BAF chromatin remodeling complex subunit BCL7C)
- BOLA1 (bolA family member 1)
- BOLA3 (bolA family member 3)
- BUD31 (BUD31 spliceosome associated protein)
- C11orf98 (chromosome 11 open reading frame 98)
- C19orf53 (chromosome 19 open reading frame 53)
- C1orf122 (chromosome 1 open reading frame 122)
- CATSPERH (catsper channel auxiliary subunit eta)
- CCDC124 (coiled-coil domain containing 124)
- CCDC142 (coiled-coil domain containing 142)
- CCDC167 (coiled-coil domain containing 167)
- CCDC51 (coiled-coil domain containing 51)
- CHCHD5 (coiled-coil-helix-coiled-coil-helix domain containing 5)
- COPS9 (COP9 signalosome subunit 9)
- COX5B (cytochrome c oxidase subunit 5B)
- CRIPT (CXXC repeat containing interactor of PDZ3 domain)
- CUEDC2 (CUE domain containing 2)
- DGUOK (deoxyguanosine kinase)
- DNLZ (DNL-type zinc finger)
- DPM3 (dolichyl-phosphate mannosyltransferase subunit 3, regulatory)
- DTYMK (deoxythymidylate kinase)
- DUSP28 (dual specificity phosphatase 28)
- DYNLT2B (dynein light chain Tctex-type 2B)
- ELOB (elongin B)
- ELP5 (elongator acetyltransferase complex subunit 5)
- EMC6 (ER membrane protein complex subunit 6)
- ERI3 (ERI1 exoribonuclease family member 3)
- EXOSC4 (exosome component 4)
- FAU (FAU ubiquitin like and ribosomal protein S30 fusion)
- FDX2 (ferredoxin 2)
- FIBP (FGF1 intracellular binding protein)
- H2AX (H2A.X variant histone)
- HIKESHI (heat shock protein nuclear import factor hikeshi)
- KHDC1 (KH domain containing 1)
- LAGE3 (L antigen family member 3)
- LAMTOR4 (late endosomal/lysosomal adaptor, MAPK and MTOR activator 4)
- LBHD1 (LBH domain containing 1)
- LRTOMT (leucine rich transmembrane and O-methyltransferase domain containing)
- LSM2 (LSM2 homolog, U6 small nuclear RNA and mRNA degradation associated)
- MED27 (mediator complex subunit 27)
- MRPL11 (mitochondrial ribosomal protein L11)
- MRPL38 (mitochondrial ribosomal protein L38)
- MRPL52 (mitochondrial ribosomal protein L52)
- MRPL53 (mitochondrial ribosomal protein L53)
- MRPS11 (mitochondrial ribosomal protein S11)
- MZT2B (mitotic spindle organizing protein 2B)
- NAA38 (N-alpha-acetyltransferase 38, NatC auxiliary subunit)
- NABP2 (nucleic acid binding protein 2)
- NAXE (NAD(P)HX epimerase)
- NCBP2AS2 (NCBP2 antisense 2 (head to head))
- NDUFA11 (NADH:ubiquinone oxidoreductase subunit A11)
- NDUFA13 (NADH:ubiquinone oxidoreductase subunit A13)
- NDUFA3 (NADH:ubiquinone oxidoreductase subunit A3)
- NDUFA7 (NADH:ubiquinone oxidoreductase subunit A7)
- NDUFAF8 (NADH:ubiquinone oxidoreductase complex assembly factor 8)
- NDUFB11 (NADH:ubiquinone oxidoreductase subunit B11)
- NDUFB7 (NADH:ubiquinone oxidoreductase subunit B7)
- NDUFS3 (NADH:ubiquinone oxidoreductase core subunit S3)
- NDUFS8 (NADH:ubiquinone oxidoreductase core subunit S8)
- NELFE (negative elongation factor complex member E)
- NHP2 (NHP2 ribonucleoprotein)
- NR2C2AP (nuclear receptor 2C2 associated protein)
- OST4 (oligosaccharyltransferase complex subunit 4, non-catalytic)
- OXLD1 (oxidoreductase like domain containing 1)
- PEX39 (peroxisomal biogenesis factor 39)
- POLR2F (RNA polymerase II, I and III subunit F)
- POLR2G (RNA polymerase II subunit G)
- POLR2H (RNA polymerase II, I and III subunit H)
- POLR2I (RNA polymerase II subunit I)
- POLR2J (RNA polymerase II subunit J)
- POP5 (POP5 ribonuclease P/MRP subunit)
- PTRHD1 (peptidyl-tRNA hydrolase domain containing 1)
- RFXANK (regulatory factor X associated ankyrin containing protein)
- RNASEH2C (ribonuclease H2 subunit C)
- RNF25 (ring finger protein 25)
- ROMO1 (reactive oxygen species modulator 1)
- RPP21 (ribonuclease P subunit p21)
- SAC3D1 (SAC3 domain containing 1)
- SCAND1 (SCAN domain containing 1)
- SCNM1 (sodium channel modifier 1)
- SMIM11B
- SNAPIN (SNAP associated protein)
- SNRPG (small nuclear ribonucleoprotein polypeptide G)
- TIMM8B (translocase of inner mitochondrial membrane 8 homolog B)
- TMA7 (translation machinery associated 7 homolog)
- TMEM160 (transmembrane protein 160)
- TRIM39-RPP21 (TRIM39-RPP21 readthrough)
- TRIR (telomerase RNA component interacting RNase)
- TZMP1 (transition zone microprotein 1)
- UBE2S (ubiquitin conjugating enzyme E2 S)
- UBL7 (ubiquitin like 7)
- UQCC3 (ubiquinol-cytochrome c reductase complex assembly factor 3)
- USE1 (unconventional SNARE in the ER 1)
- VCF2 (VCP nuclear cofactor family member 2)
- ZFPL1 (zinc finger protein like 1)
- ZNHIT2 (zinc finger HIT-type containing 2)
